Organism: Homo sapiens
Source: miEAA, GO Annotations indirect mature

microRNAs (4):
hsa-miR-200c-3p, hsa-miR-21-5p, hsa-miR-451a, hsa-miR-93-5p

microRNA set: specification of posterior mesonephric tubule identity (GO:0072169)
